# 17-beta-hydroxysteroid dehydrogenase (NADP+) activity (GO:0072582)

Organism: Mus musculus
Source: miEAA, GO Annotations indirect mature

microRNAs (1):
mmu-miR-325-3p
